embryonic heart tube formation
Danio rerio, Gene Ontology annotations

The process that gives rise to the embryonic heart tube. This process pertains to the initial formation of a structure from unspecified parts. The embryonic heart tube is an epithelial tube that will give rise to the mature heart.

Identifier: GO:0003144
Parent terms: is a embryonic epithelial tube formation; part of embryonic heart tube morphogenesis
Aspect: biological process
Evidence codes: IMP mutant phenotype

Genes annotated directly (1):
- hand2 (heart and neural crest derivatives expressed 2): acts upstream of or within, IMP PMID:10821756
